# Hypoplasia Of Iris

Organism: Homo sapiens
Source: Enrichr library GeDiPNet 2023
Set type: genes associated with a disease
Resource: http://gedipnet.bicnirrh.res.in/

Genes (16):
- CPAMD8 (C3 and PZP like alpha-2-macroglobulin domain containing 8)
- ERCC6 (ERCC excision repair 6, chromatin remodeling factor)
- FBN1 (fibrillin 1)
- FGFR1 (fibroblast growth factor receptor 1)
- FOXC1 (forkhead box C1)
- HHAT (hedgehog acyltransferase)
- ITPR1 (inositol 1,4,5-trisphosphate receptor type 1)
- LAMB2 (laminin subunit beta 2)
- MIR184 (microRNA 184)
- NDP (norrin cystine knot growth factor NDP)
- PIK3R1 (phosphoinositide-3-kinase regulatory subunit 1)
- PITX2 (paired like homeodomain 2)
- PORCN (porcupine O-acyltransferase)
- SOX10 (SRY-box transcription factor 10)
- STIM1 (stromal interaction molecule 1)
- WDR73 (WD repeat domain 73)
